Organism: Homo sapiens
Source: SignatureDB (Staudt laboratory)

Genes (14):
ACACB, ACSL4, ACSL5, CSAD, ECHDC1, EHHADH, FADS1, FADS2, GSTM4, HSP90B1, MFSD1, PDK1, SCD, THRSP

Gene set: SREBP1A UP
